POU4F1 (POU class 4 homeobox 1)
Homo sapiens, ChEA3 tissue library, brain

Content: genes co-expressed with the factor in samples of this tissue

Co-expressed genes (300):
AC069368.3, MAFB, TUBB2B, GABRR1, EBF3, GPC2, MYT1, PIWIL4, BACH2, PDGFRL, GDAP1L1, TFAP2A, MAB21L2, RP11-313M3.1, CD24, DRGX, EPB41, TMEM169, ELAVL3, RPRM, INA, FNDC5, ROBO3, EBF1, TUBB3,
TLX3, RP11-397P13.7, BDP1P, RGMB, THSD7A, NEFM, DPYSL3, HOXA9, SMPD3, C1QL4, ONECUT2, SCRT2, SBK1, CELF3, KDM6B, MAB21L1, NKX1-1, DCC, SMARCA4, TMEM163, TMEM200B, CARM1, ADGRG1, CTD-2651B20.2, KLF14,
GREB1L, CHST8, DPYSL5, PBX3, PCBP4, MYL12BP1, NKAIN1, PLPPR3, ZSWIM5, NXPH4, FSCN1, DISP3, TSHZ3, GRIN2D, ZSWIM4, LMX1B, MAP6, PHF21B, KIF21B, CRMP1, NSG1, CRACD, EFNA2, NREP, ACTG1,
BTF3P13, LHX1, TRAPPC13P1, TRAF4, BFAR, ZFHX4, SKOR2, MTND1P11, SHC2, STMN4, LPAR2, UNCX, NNAT, AFAP1, L1CAM, CDK15, MMP15, TUBB, GNG2, MAGED4B, RBFOX2, MEX3B, TMSB10, TFAP2B, MLLT11,
ZNF608, H3P44, UBE2QL1, ASIC1, SEMA6C, CHD4, POU2F2, ZNF316, INSM1, CACNA1H, STMN2, UBALD2, PLXNA3, CELSR3, CHRNA3, NOSIP, EEF2, NGFR, CSNK1E, GPRIN1, TRAV13-2, COQ5, IGLON5, NCAM1, H3-3A,
EPS8L1, GREM2, TRIM67, NHLH1, SRF, TAGLN3, CNTN2, ARHGAP33, FNBP1L, RP11-401E5.2, DBN1, ANKS1A, REM2, RP11-111A24.1, POU4F3, SNN, GLRX, TDRP, CITED2, GMIP, EIF4G2, RP11-823P9.3, LDB1, RP11-546B8.6, JPT1,
KLHL35, KDM1A, MARCKSL1, ST13P15, XKR7, SAMD10, HCN3, RP11-763B22.3, GRAMD1A, LRRC55, MICAL1, ST8SIA2, ZMIZ1, RNF44, SRRM4, GAP43, NOVA2, ST13P18, DNAJA1P5, MATCAP1, APC2, RUSC1, POU4F2, DPYSL4, JMJD7,
DDAH2, DOT1L, TUBA1A, LZTS1, MAGED4, IER5L, PRTG, RP3-403A15.5, SRC, CTC-359D24.3, CCNI, AFDN, BARHL1, MAPK8, TP53I11, CTD-2575K13.6, IGSF3, TMEM35A, SHOX2, ZFTA, PTPRS, CRABP1, PKIA, PRRT4, ATXN10,
ARK2C, TUBB2A, NACAP8, MN1, GSTA9P, SRCAP, NMS, MFHAS1, SNX20, MEX3A, PCDHA6, FBN3, SLC60A2, CXCR4, FAM241B, ZNF618, VANGL2, ANKRD50, CHRNA6, USP22, SRGAP3, ONECUT3, CDH9, CYTH2, JUP,
RP11-111A24.2, DPF3, BASP1, PCDHGB6, HMGN2P6, DUSP4, SLC17A6, HDDC3, TMEFF1, GTF2I, ELAVL4, CBFA2T2, FIGN, ST3GAL5, RTN4RL2, SLC35E2B, CXXC5, ZNF212, YJU2B, C10orf88, DCHS1, VASH2, GPRIN3, TACC1P1, EVX2,
AMH, RPL34, ATAT1, CH507-236L23.5, ADAMTS7, SPAST, CACNG4, LUZP4P1, SUCLA2P1, PCDHB10, EBF2, GPR161, VAT1, B4GALNT4, TLCD3B, EXOSC3P2, CBFA2T3, AC105052.1, HSPE1P8, RP11-101E19.8, UBE2R2, SBK3, INKA1, PPP1R18, NRP2,
PAX2, EVX1, DYNC1I2, PLXNA1, CACNA2D2, FOXD3, CHD3, CMIP, GPSM1, CDH24, FIMP1, PPP1R1A, LAS1L, PRPF40A, KIRREL2, RCOR2, CDC37L1, TRO, ZNF736P7Y, ATCAY, YWHAQ, ZDHHC1, ZCCHC12, EPHA7, GPR153
